Organism: Homo sapiens
Source: miEAA, miRWalk GO mature

microRNAs (21):
- hsa-miR-130b-3p
- hsa-miR-26b-5p
- hsa-miR-1-3p
- hsa-miR-155-5p
- hsa-miR-21-5p
- hsa-miR-9-5p
- hsa-miR-124-3p
- hsa-miR-27a-3p
- hsa-miR-484
- hsa-miR-148b-3p
- hsa-miR-30c-5p
- hsa-miR-103a-3p
- hsa-let-7b-5p
- hsa-miR-335-5p
- hsa-miR-222-3p
- hsa-miR-193b-3p
- hsa-miR-18a-3p
- hsa-miR-1226-3p
- hsa-miR-328-3p
- hsa-miR-34a-5p
- hsa-miR-132-3p

microRNA set: GO0034993 sun kash complex
